# CUCCAGG

Organism: Mus musculus
Source: miEAA, miRBase Seed family mature

microRNAs (1):
- mmu-miR-7033-5p
